microRNA set: blood vessel morphogenesis
Species: Homo sapiens
Database: miEAA, miRPathDB GO Biological process mature

microRNAs (75):
hsa-miR-1-3p, hsa-miR-101-3p, hsa-miR-106a-5p, hsa-miR-107, hsa-miR-124-3p, hsa-miR-125a-5p, hsa-miR-125b-5p, hsa-miR-126-3p, hsa-miR-128-3p, hsa-miR-130a-3p, hsa-miR-133a-3p, hsa-miR-133b, hsa-miR-138-5p, hsa-miR-140-5p, hsa-miR-141-3p, hsa-miR-143-3p, hsa-miR-144-3p, hsa-miR-145-5p, hsa-miR-146a-5p, hsa-miR-1471, hsa-miR-148a-3p, hsa-miR-152-3p, hsa-miR-155-5p, hsa-miR-181a-5p, hsa-miR-184,
hsa-miR-18a-5p, hsa-miR-196b-5p, hsa-miR-199a-3p, hsa-miR-199a-5p, hsa-miR-199b-5p, hsa-miR-19a-3p, hsa-miR-19b-3p, hsa-miR-200a-3p, hsa-miR-200b-3p, hsa-miR-200c-3p, hsa-miR-203a-3p, hsa-miR-203a-5p, hsa-miR-204-5p, hsa-miR-205-5p, hsa-miR-206, hsa-miR-21-5p, hsa-miR-212-3p, hsa-miR-218-5p, hsa-miR-22-3p, hsa-miR-223-3p, hsa-miR-224-5p, hsa-miR-26a-5p, hsa-miR-26b-5p, hsa-miR-27a-3p, hsa-miR-27b-3p,
hsa-miR-296-5p, hsa-miR-29a-3p, hsa-miR-29b-3p, hsa-miR-29c-3p, hsa-miR-300, hsa-miR-30a-3p, hsa-miR-30a-5p, hsa-miR-30b-5p, hsa-miR-30c-5p, hsa-miR-3191-5p, hsa-miR-326, hsa-miR-335-5p, hsa-miR-34a-5p, hsa-miR-381-3p, hsa-miR-422a, hsa-miR-429, hsa-miR-4667-5p, hsa-miR-4700-5p, hsa-miR-4791, hsa-miR-495-3p, hsa-miR-8089, hsa-miR-892b, hsa-miR-9-5p, hsa-miR-92a-1-5p, hsa-miR-96-5p
